Transcription factor: ZBTB26 (zinc finger and BTB domain containing 26)
Species: Homo sapiens
Database: ChEA3 tissue library, endocrine glands
Content: genes co-expressed with the factor in samples of this tissue

Co-expressed genes (300):
NR1D2 ZBTB6 EIF2A NUP98 PRDM10 PRNP MED1 CWC22 RBM12 ARCN1 ETF1 MARCHF7 ZC3H11A VEZF1 OSBPL8 MPP3 MAPRE1 MAPK6 RBM27 LITAF HNRNPK DESI2 CELF1 GMEB2 FKBP15
ZBTB33 ZNF670 MMGT1 CCNT1 ATP13A3 REST CSGALNACT2 ERBIN SOCS6 ANKRD50 RPRD1B IPO7 MID1 PRP4K UBE2E1 SP1 ZBTB2 HNRNPA1P49 ZBTB18 ZNF281 TXLNG DIDO1 CLTC UBTD2 BUD13
RYK TRIM37 CCNT2 MYSM1 SP4 PPP1R15B RP11-529K1.3 HNRNPA3P9 UHRF2 ITPRID2 DIS3 NEMP1 PRKCI ADNP2 SYNJ1 GPBP1L1 SWT1 MAP3K7 ICE1 RNF169 C15orf62 NIPA1 FOXJ3 PPP3R1 CD164
ZSWIM6 STT3B TIGD2 MAT2A PUM2 USP32 AHCTF1 ZCCHC2 ENTPD7 SYS1 SLK AC011290.5 PALS1 SRFBP1 PATL1 SART3 BRWD3 OTUD3 XRN2 HEATR1 RFK PLEKHF2 TENT4A DHX15 ZFP91
HEXB RP3-468K18.6 AAGAB CTD-2010I16.1 DRC2 TMEM183A ANKRD28 SHOC2 MCTP1 MAP3K4 FAM168B NSMAF ARL8B CRY1 FMR1 TEAD1 POLR2B FASTKD2 ATP11B PTBP3 SLC7A6OS DPY19L2P1 DDX20 BTBD1 AMOTL2
PLEKHA8 LSM14B URB2 SEC23IP SRSF1 BCLAF1 SCYL2 EBAG9P1 FBXO28 FERP1 SWAP70 RAD23B TTI1 FZD6 PIGK WAC MAFG NCOA3 AFTPH EIF4G2 M6PR BACH1 RABGAP1 WAPL ZNF800
QSOX2 SNX16 PHF8 GCNT7 MEX3C ZNF473 PALM2AKAP2 DDX31 SRP72P2 ZNF207 TP53TG5 CLDND1 TIFA INO80 SMAD3 FUBP1 XPO1 ATXN1L BLZF1 AGFG1 TCF20 LARP1B TRMT61A DDX18 QSER1
CBX4 DNMT3B SH2D5 LINC00431 RP11-397P13.6 TMBIM6 MATR3 FEM1C RP11-536L3.4 NOC3L PICALM WDFY1 AC093616.4 RP11-575G13.2 LRRC8E ZNF263 SQSTM1 PNRC2 GLI3 PREPL RP11-30L15.4 ZNF146 ASXL1 MAK16 MORC3
ZFC3H1 RRAGC EPG5 USP36 MFAP3 SPCS3 HECTD2 B3GNT5 IPO11 ZNF654 CH17-260O16.1 ZKSCAN8 SLAIN2 CUL4B NFYA FGF2 RBM15 SCAF8 PKN2 CDR2 NFIL3 CHIC1 TRAM2 GNPDA1 PLAGL2
USP24 TNFSF9 RP11-192M23.1 RNF114 OCLM SON DMRTA1 HNRNPL ZFR SPAG9 YTHDF1 DDX21 GNA13 VPS18 PWWP2A SEC24A PPAN-P2RY11 TOMM20 SLC35F2 DUSP3 UBE4A ELL2 AL109923.1 EXOC8 NR3C1
ADORA2B TAF4 USP12 TMED7-TICAM2 EFL1 ZNF280A ANKRD33B LYSMD3 TAF4B TAB2 ULBP2 ACTR5 CLIC4 SFPQ CBX5P1 ZBTB40 KPNA4 KDSR RMND5A KCTD7 CHD1 SF3B1 FNIP1 LRRC37A15P CREBRF
TNPO1 PER3 SH3RF1 FAF2 TOR1B SP3 UBA6 RP11-18B3.2 SLC38A1 NAA11 ZBTB21 SENP1 GPR176 UBE2Z RP11-393I2.2 RP11-551G24.2 TRAPPC10 PURB TOX2 KDM6A DUSP10 ADAM17 SHLD2 PIK3R4 NCS1
